Seasonal Affective Disorder
Homo sapiens, DisGeNET, all sources

UMLS: C0085159
Class: Mental or Behavioral Dysfunction

Score 0.3 or more (16):
- SLC6A4 (solute carrier family 6 member 4)
- HTR2A (5-hydroxytryptamine receptor 2A)
- OPN4 (opsin 4)
- DRD4 (dopamine receptor D4)
- NPAS2 (neuronal PAS domain protein 2)
- BMAL1 (basic helix-loop-helix ARNT like 1)
- PER3 (period circadian regulator 3)
- NR1D1 (nuclear receptor subfamily 1 group D member 1)
- CRY1 (cryptochrome circadian regulator 1)
- CRY2 (cryptochrome circadian regulator 2)
- HTR2C (5-hydroxytryptamine receptor 2C)
- RORA (RAR related orphan receptor A)
- GPR50 (G protein-coupled receptor 50)
- CLOCK (clock circadian regulator)
- NPY (neuropeptide Y)
- PDE4A (phosphodiesterase 4A)

Score below 0.1, mostly text-mined (41):
OPN1SW, BDNF, ACE, BAG3, TPH2, A2M, AMY1A, AMY1B, AMY1C, MS4A1, COMT, CRH, CRHR1, GABRA2, GAD1, GNB3, GRPR, GTF2I, HTR1A, IGBP1, IL6, LPP, MAOA, MME, OPRM1,
POMC, PRB1, PSEN1, RGS2, RORB, SET, SLC6A3, BAS, FARP2, SPIN1, PSIP1, PADI4, ZBTB20, KRT20, DHX40, COPD
